GO term: oxidoreductase activity, acting on the CH-NH2 group of donors, NAD or NADP as acceptor
Species: Candida dubliniensis CD36
Database: Gene Ontology annotations
Description: Catalysis of an oxidation-reduction (redox) reaction in which a CH-NH2 group acts as a hydrogen or electron donor and reduces NAD+ or NADP.
Identifier: GO:0016639
Parent terms: is a oxidoreductase activity, acting on the CH-NH2 group of donors
Aspect: molecular function
Evidence codes: IEA electronic annotation

Genes annotated directly (2):
- GLT1 (glutamate synthase (NADH)): enables, IEA
- GDH3 (glutamate dehydrogenase (NADP(+))): enables, IEA
